# TG(20:3n6/18:2(9Z,12Z)/22:6(4Z,7Z,10Z,13Z,16Z,19Z))

Organism: Homo sapiens
Source: Harmonizome dataset HMDB Metabolites of Enzymes
Set type: metabolite
Association: protein-metabolite associations by manual literature curation
Measurement: association by literature curation

Genes (34):
PLB1, LIPF, SLC27A1, PNPLA3, MOGAT3, PNLIP, APOA4, APOE, PNPLA4, APOA5, APOA1, MOGAT2, MTTP, DGAT2, PNLIPRP2, MOGAT1, LIPG, LIPC, CPT1B, LIPE, CD36, LIPA, CEL, CPT1A, CPT2,
P4HB, LPL, APOB, CES1, APOC3, CETP, PNLIPRP1, DGAT1, MGLL

Link: http://www.hmdb.ca/metabolites/HMDB53843
